Organism: Homo sapiens
Source: miEAA, NPInter mature

microRNAs (40):
hsa-miR-488-3p hsa-miR-19b-1-5p hsa-miR-19a-3p hsa-miR-148b-3p hsa-miR-6835-3p hsa-miR-195-3p hsa-miR-433-3p hsa-miR-181b-3p hsa-miR-505-3p hsa-miR-152-3p hsa-miR-497-3p hsa-miR-486-3p hsa-miR-499a-3p hsa-miR-16-1-3p hsa-miR-17-3p hsa-miR-6838-5p hsa-miR-218-1-3p hsa-miR-377-3p hsa-miR-15a-3p hsa-miR-3185 hsa-miR-15b-3p hsa-miR-548x-3p hsa-miR-10b-3p hsa-miR-607 hsa-miR-3161
hsa-miR-148a-3p hsa-miR-3186-3p hsa-miR-4262 hsa-miR-508-3p hsa-miR-548e-3p hsa-miR-652-3p hsa-miR-489-3p hsa-miR-151a-3p hsa-miR-509-3-5p hsa-miR-548f-3p hsa-miR-1825 hsa-miR-548a-3p hsa-miR-424-3p hsa-miR-509-3p hsa-miR-1278

microRNA set: PPP2R1B
